GOBP_CLATHRIN_COAT_DISASSEMBLY
Homo sapiens, MSigDB 2026.2.Hs, GO biological process

clathrin coat disassembly

Exact source: GO:0072318

Members (7):
- CLTA (clathrin light chain A)
- CLTB (clathrin light chain B)
- CLTC (clathrin heavy chain)
- DNAJC6 (DnaJ heat shock protein family (Hsp40) member C6)
- GAK (cyclin G associated kinase)
- HSPA8 (heat shock protein family A (Hsp70) member 8)
- SYNJ1 (synaptojanin 1)
